# GOBP_POSITIVE_REGULATION_OF_POTASSIUM_ION_TRANSPORT

Organism: Homo sapiens
Source: MSigDB 2026.2.Hs, GO biological process

positive regulation of potassium ion transport

Members (32):
AKAP7, KCNC2, NPPA, ANO6, AKAP6, ADORA1, ACTN2, ADRA2A, OPRK1, KCNIP2, TREM2, KCNH2, KCNJ2, ATP1B2, KCNE5, KCNC1, DLG1, MIR21, STK39, ANK2, ABCC8, ATP1B3, KCNE1, KCNQ1, FHL1,
ATP1B1, KIF5B, NOS1AP, AMIGO1, FLNA, KCNN4, DRD1

Exact source: GO:0043268
